Organism: Homo sapiens
Source: Human Phenotype Ontology gene annotations
Further genes annotated only to more specific terms: 3058

Genes with this phenotype in their diseases (54):
- ACOX1 (acyl-CoA oxidase 1): Peroxisomal acyl-CoA oxidase deficiency (ORPHA:2971, very frequent)
- ARF1 (ARF GTPase 1): Periventricular nodular heterotopia (ORPHA:98892, frequent)
- ARFGEF2 (ARF guanine nucleotide exchange factor 2): Periventricular nodular heterotopia (ORPHA:98892, frequent)
- ARID1B (AT-rich interaction domain 1B): 6q25.2q25.3 microdeletion syndrome (ORPHA:251056, frequent)
- BAZ1B (bromodomain adjacent to zinc finger domain 1B): Williams syndrome (ORPHA:904, very frequent)
- BRCA1 (BRCA1 DNA repair associated): Fanconi anemia (ORPHA:84, occasional)
- BRCA2 (BRCA2 DNA repair associated): Fanconi anemia (ORPHA:84, occasional)
- BRIP1 (BRCA1 interacting DNA helicase 1): Fanconi anemia (ORPHA:84, occasional)
- BUD23 (BUD23 rRNA methyltransferase and ribosome maturation factor): Williams syndrome (ORPHA:904, very frequent)
- CLIP2 (CAP-Gly domain containing linker protein 2): Williams syndrome (ORPHA:904, very frequent)
- DNAJC30 (DnaJ heat shock protein family (Hsp40) member C30): Williams syndrome (ORPHA:904, very frequent)
- EIF4H (eukaryotic translation initiation factor 4H): Williams syndrome (ORPHA:904, very frequent)
- ELN (elastin): Williams syndrome (ORPHA:904, very frequent)
- ERCC4 (ERCC excision repair 4, endonuclease catalytic subunit): Fanconi anemia (ORPHA:84, occasional)
- ERMARD (ER membrane associated RNA degradation): Periventricular nodular heterotopia (ORPHA:98892, frequent)
- FAAP100 (FA core complex associated protein 100): Fanconi anemia (ORPHA:84, occasional)
- FANCA (FA complementation group A): Fanconi anemia (ORPHA:84, occasional)
- FANCB (FA complementation group B): Fanconi anemia (ORPHA:84, occasional)
- FANCC (FA complementation group C): Fanconi anemia (ORPHA:84, occasional)
- FANCD2 (FA complementation group D2): Fanconi anemia (ORPHA:84, occasional)
- FANCE (FA complementation group E): Fanconi anemia (ORPHA:84, occasional)
- FANCF (FA complementation group F): Fanconi anemia (ORPHA:84, occasional)
- FANCG (FA complementation group G): Fanconi anemia (ORPHA:84, occasional)
- FANCI (FA complementation group I): Fanconi anemia (ORPHA:84, occasional)
- FANCL (FA complementation group L): Fanconi anemia (ORPHA:84, occasional)
- FANCM (FA complementation group M): Fanconi anemia (ORPHA:84, occasional)
- FKBP6 (FKBP prolyl isomerase family member 6 (inactive)): Williams syndrome (ORPHA:904, very frequent)
- FLNA (filamin A): Periventricular nodular heterotopia (ORPHA:98892, frequent)
- GTF2I (general transcription factor IIi): Williams syndrome (ORPHA:904, very frequent)
- GTF2IRD1 (GTF2I repeat domain containing 1): Williams syndrome (ORPHA:904, very frequent)
- GTF2IRD2 (GTF2I repeat domain containing 2): Williams syndrome (ORPHA:904, very frequent)
- KRAS (KRas proto-oncogene, GTPase): Oculoectodermal syndrome (ORPHA:3339, very frequent)
- LIMK1 (LIM domain kinase 1): Williams syndrome (ORPHA:904, very frequent)
- MAD2L2 (mitotic arrest deficient 2 like 2): Fanconi anemia (ORPHA:84, occasional)
- MAP1B (microtubule associated protein 1B): Periventricular nodular heterotopia (ORPHA:98892, frequent)
- MEF2C (myocyte enhancer factor 2C): 5q14.3 microdeletion syndrome (ORPHA:228384, frequent)
- METTL27 (methyltransferase like 27): Williams syndrome (ORPHA:904, very frequent)
- NCF1 (neutrophil cytosolic factor 1): Williams syndrome (ORPHA:904, very frequent)
- NEDD4L (NEDD4 like E3 ubiquitin protein ligase): Periventricular nodular heterotopia (ORPHA:98892, frequent)
- PALB2 (partner and localizer of BRCA2): Fanconi anemia (ORPHA:84, occasional)
- PIK3CA (phosphatidylinositol-4,5-bisphosphate 3-kinase catalytic subunit alpha): Megalencephaly-capillary malformation-polymicrogyria syndrome (ORPHA:60040, frequent)
- RAD51 (RAD51 recombinase): Fanconi anemia (ORPHA:84, occasional)
- RAD51C (RAD51 paralog C): Fanconi anemia (ORPHA:84, occasional)
- RFC2 (replication factor C subunit 2): Williams syndrome (ORPHA:904, very frequent)
- RFWD3 (ring finger and WD repeat domain 3): Fanconi anemia (ORPHA:84, occasional)
- SLX4 (SLX4 structure-specific endonuclease subunit): Fanconi anemia (ORPHA:84, occasional)
- STX1A (syntaxin 1A): Williams syndrome (ORPHA:904, very frequent)
- TBL2 (transducin beta like 2): Williams syndrome (ORPHA:904, very frequent)
- TMEM270 (transmembrane protein 270): Williams syndrome (ORPHA:904, very frequent)
- TMTC3 (transmembrane O-mannosyltransferase targeting cadherins 3): Periventricular nodular heterotopia (ORPHA:98892, frequent)
- TP53 (tumor protein p53): Papilloma of choroid plexus (ORPHA:2807, very frequent)
- UBE2T (ubiquitin conjugating enzyme E2 T): Fanconi anemia (ORPHA:84, occasional)
- VPS37D (VPS37D subunit of ESCRT-I): Williams syndrome (ORPHA:904, very frequent)
- XRCC2 (X-ray repair cross complementing 2): Fanconi anemia (ORPHA:84, occasional)

Phenotype: Abnormal nervous system morphology
A structural anomaly of the nervous system.
Identifier: HP:0012639
Synonyms: Abnormal shape of nervous system; Abnormality of nervous system morphology
Parent terms: is a Abnormality of the nervous system
Child terms with annotated genes: Abnormal peripheral nervous system morphology (420); Morphological central nervous system abnormality (3034); Neoplasm of the nervous system (196); Abnormal myelination (681); Abnormal neuron morphology (90); Abnormal glial cell morphology (164)
